Organism: Rattus norvegicus
Source: Rat Genome Database disease ontology annotations
Evidence codes: ISO sequence orthology

Genes annotated directly (1):
- Col5a1 (collagen type V alpha 1 chain): ISO from OMIM; ISO from ClinVar PMID:10796876

Disease: Multifocal Fibromuscular Dysplasia
Characterized histologically by medial fibroplasia and angiographically by multiple arterial stenoses with intervening mural dilations. Caused by heterozygous mutation in the COL5A1 gene on chromosome 9q34. (OMIM)
Identifier: DOID:9003323
Synonyms: FMDMF
Parent terms: is a Fibromuscular Dysplasia
